Organism: Homo sapiens
Source: miEAA, GO Annotations indirect mature

microRNAs (268):
hsa-miR-6499-3p, hsa-miR-6883-5p, hsa-miR-520a-3p, hsa-miR-6764-5p, hsa-miR-346, hsa-miR-520h, hsa-miR-3672, hsa-miR-4537, hsa-miR-1275, hsa-miR-7106-5p, hsa-miR-23a-5p, hsa-miR-3159, hsa-miR-7854-3p, hsa-miR-4488, hsa-miR-4659a-3p, hsa-miR-3925-3p, hsa-miR-3685, hsa-miR-7109-5p, hsa-miR-6813-3p, hsa-miR-548h-3p, hsa-miR-558, hsa-miR-186-3p, hsa-miR-4722-3p, hsa-miR-548ac, hsa-miR-371a-5p,
hsa-miR-4743-3p, hsa-miR-6089, hsa-miR-4635, hsa-miR-4260, hsa-miR-6803-5p, hsa-miR-92b-3p, hsa-miR-3918, hsa-miR-940, hsa-miR-6747-3p, hsa-miR-6877-3p, hsa-miR-1-3p, hsa-miR-192-5p, hsa-miR-508-5p, hsa-miR-373-5p, hsa-miR-6846-5p, hsa-miR-874-5p, hsa-miR-7110-3p, hsa-miR-3689b-3p, hsa-miR-1234-3p, hsa-miR-6864-3p, hsa-miR-490-3p, hsa-miR-6771-3p, hsa-miR-1976, hsa-miR-15a-5p, hsa-miR-214-5p,
hsa-miR-1237-5p, hsa-miR-6892-3p, hsa-miR-6501-3p, hsa-miR-6893-5p, hsa-miR-7847-3p, hsa-miR-7157-3p, hsa-miR-302b-3p, hsa-miR-1266-3p, hsa-miR-6799-5p, hsa-miR-92a-3p, hsa-miR-520e-3p, hsa-miR-616-5p, hsa-miR-3689a-3p, hsa-miR-328-3p, hsa-miR-16-5p, hsa-miR-6070, hsa-miR-590-3p, hsa-miR-642a-5p, hsa-miR-7851-3p, hsa-miR-6889-3p, hsa-miR-6840-3p, hsa-miR-6751-5p, hsa-miR-20a-5p, hsa-miR-6734-3p, hsa-miR-302c-3p,
hsa-miR-3689c, hsa-miR-6821-3p, hsa-miR-373-3p, hsa-miR-6845-3p, hsa-miR-550b-2-5p, hsa-miR-3675-3p, hsa-miR-7107-5p, hsa-miR-3120-5p, hsa-miR-6502-5p, hsa-miR-1224-3p, hsa-miR-7109-3p, hsa-miR-32-5p, hsa-miR-1273h-5p, hsa-miR-378a-5p, hsa-miR-4704-3p, hsa-miR-6888-3p, hsa-miR-526b-3p, hsa-miR-5008-5p, hsa-miR-384, hsa-miR-6848-5p, hsa-miR-766-3p, hsa-miR-4433a-3p, hsa-miR-4763-3p, hsa-miR-371b-5p, hsa-miR-4697-5p,
hsa-miR-520c-3p, hsa-miR-770-5p, hsa-miR-4728-5p, hsa-miR-6819-3p, hsa-miR-1271-3p, hsa-miR-326, hsa-miR-21-5p, hsa-miR-6783-3p, hsa-miR-4454, hsa-miR-302a-3p, hsa-miR-520d-3p, hsa-miR-210-3p, hsa-miR-3160-3p, hsa-miR-548s, hsa-miR-6851-5p, hsa-miR-4665-5p, hsa-miR-7975, hsa-miR-124-3p, hsa-miR-92a-1-5p, hsa-miR-450a-2-3p, hsa-miR-4436b-5p, hsa-miR-7703, hsa-miR-3606-5p, hsa-miR-6073, hsa-miR-7-5p,
hsa-miR-212-5p, hsa-miR-455-3p, hsa-miR-5571-3p, hsa-miR-6811-3p, hsa-miR-4267, hsa-miR-4659b-3p, hsa-miR-324-3p, hsa-miR-3149, hsa-miR-221-3p, hsa-miR-372-3p, hsa-miR-377-5p, hsa-miR-4742-3p, hsa-miR-607, hsa-miR-6086, hsa-miR-367-3p, hsa-miR-6509-3p, hsa-miR-4294, hsa-miR-3182, hsa-miR-196a-3p, hsa-miR-451b, hsa-miR-219a-1-3p, hsa-miR-4768-3p, hsa-miR-550a-3-5p, hsa-miR-939-3p, hsa-miR-3174,
hsa-miR-6771-5p, hsa-miR-4786-5p, hsa-miR-7855-5p, hsa-miR-372-5p, hsa-miR-363-3p, hsa-miR-3190-5p, hsa-miR-6849-3p, hsa-miR-513a-5p, hsa-miR-548bb-3p, hsa-miR-183-5p, hsa-miR-345-5p, hsa-miR-6737-3p, hsa-miR-1301-5p, hsa-miR-30b-3p, hsa-miR-25-3p, hsa-miR-6742-3p, hsa-miR-6785-5p, hsa-miR-764, hsa-miR-34a-5p, hsa-miR-544b, hsa-miR-571, hsa-miR-519d-3p, hsa-miR-6720-5p, hsa-miR-769-5p, hsa-miR-6512-3p,
hsa-miR-550a-5p, hsa-miR-1207-5p, hsa-miR-20b-5p, hsa-miR-5008-3p, hsa-miR-532-3p, hsa-miR-564, hsa-miR-6787-3p, hsa-miR-1343-3p, hsa-miR-4684-5p, hsa-miR-3686, hsa-miR-6767-3p, hsa-miR-4712-5p, hsa-miR-23b-3p, hsa-miR-302e, hsa-miR-152-5p, hsa-miR-140-3p, hsa-miR-4735-5p, hsa-miR-1228-3p, hsa-miR-575, hsa-miR-106a-5p, hsa-miR-6746-5p, hsa-miR-3671, hsa-miR-6779-5p, hsa-miR-514b-5p, hsa-miR-520b-3p,
hsa-miR-520g-3p, hsa-miR-921, hsa-miR-93-5p, hsa-miR-4321, hsa-miR-6847-3p, hsa-miR-142-3p, hsa-miR-23b-5p, hsa-miR-1246, hsa-miR-101-3p, hsa-miR-215-5p, hsa-miR-891a-3p, hsa-miR-6790-3p, hsa-miR-155-5p, hsa-miR-197-3p, hsa-miR-1915-3p, hsa-miR-548d-3p, hsa-let-7b-5p, hsa-miR-296-3p, hsa-miR-5690, hsa-miR-548z, hsa-miR-3934-5p, hsa-miR-4775, hsa-miR-3926, hsa-miR-4487, hsa-miR-6516-5p,
hsa-miR-17-5p, hsa-miR-5572, hsa-miR-3163, hsa-miR-103a-3p, hsa-miR-145-5p, hsa-miR-4649-3p, hsa-miR-6872-3p, hsa-miR-4325, hsa-miR-6722-3p, hsa-miR-1909-3p, hsa-miR-96-5p, hsa-miR-4432, hsa-miR-3689d, hsa-miR-216b-3p, hsa-miR-551b-5p, hsa-miR-513c-5p, hsa-miR-4676-5p, hsa-miR-6808-5p, hsa-miR-149-3p, hsa-miR-6852-5p, hsa-miR-122-3p, hsa-miR-6514-3p, hsa-miR-18a-3p, hsa-miR-4726-3p, hsa-miR-3192-5p,
hsa-miR-6858-3p, hsa-miR-3135a, hsa-miR-6780a-5p, hsa-miR-493-3p, hsa-miR-6727-3p, hsa-miR-302d-3p, hsa-miR-4710, hsa-miR-2276-5p, hsa-miR-4279, hsa-miR-188-3p, hsa-miR-193b-3p, hsa-miR-7977, hsa-miR-4696, hsa-miR-1913, hsa-miR-150-5p, hsa-miR-498-5p, hsa-miR-106b-5p, hsa-miR-107

microRNA set: mitotic recombination (GO:0006312)
